# Odontoonychodermal Dysplasia

Organism: Rattus norvegicus
Source: Rat Genome Database disease ontology annotations
Evidence codes: ISO sequence orthology

Genes annotated directly (1):
- Wnt10a (Wnt family member 10A): ISO from CTD; ISO from OMIM; ISO from ClinVar PMID:17576681

Identifier: DOID:9008686
Synonyms: ECTD16; ectodermal dysplasia 16, hypo- or hyperhidrotic/hair/tooth/nail type; ODONTO-ONYCHO-DERMAL DYSPLASIA; OODD
Parent terms: is a ectodermal dysplasia; is a Odontodysplasia
